Organism: Caenorhabditis elegans
Source: Alliance of Genome Resources curated wild-type expression

Genes expressed here (2):
- egl-18 (Putative transcription factor egl-18): (Nematoda Life Stage, in situ reporter) PMID:11532911
- elt-6 (Transcription factor elt-6): (Nematoda Life Stage, in situ reporter) PMID:11532911

Structure: MSaaaaaa
embryonic cell
Identifier: WBbt:0006391
Parent terms: is a embryonic cell
